# HIPK1

Organism: Homo sapiens
Source: Harmonizome dataset KEA Substrates of Kinases
Set type: kinase
Association: substrate-kinase associations from low-throughput or high-throughput phosphoproteomics data
Measurement: association by data aggregation

homeodomain interacting protein kinase 1. The protein encoded by this gene belongs to the Ser/Thr family of protein kinases and HIPK subfamily. It phosphorylates homeodomain transcription factors and may also function as a co-repressor for homeodomain transcription factors. Alternative splicing results in four transcript variants encoding four distinct isoforms. [provided by RefSeq, Jul 2008] (NCBI Entrez Gene Database, 204851)

Genes (3):
- DAXX (death domain associated protein)
- PAGE4 (PAGE family member 4)
- RUNX1 (RUNX family transcription factor 1)

Link: http://www.ncbi.nlm.nih.gov/gene/204851
